autosomal recessive nonsyndromic deafness 1B
Homo sapiens, Alliance of Genome Resources disease annotations

An autosomal recessive nonsyndromic deafness that is characterized by prelingual onset with usually stable hearing loss and has material basis in mutation in the GJB6 gene on chromosome 13q12.

Identifier: DOID:0110476
Synonyms: autosomal recessive deafness 1B; AUTOSOMAL RECESSIVE NONSYNDROMIC HEARING LOSS 1B; DFNB1B
Parent terms: is a autosomal recessive nonsyndromic deafness
Evidence codes: IAGP association of genotype and phenotype

Associated genes (1):
- GJB6 (gap junction protein beta 6): implicated, IAGP
